Organism: Homo sapiens
Source: TFLink, small-scale evidence

Targets (25):
- EGFR (epidermal growth factor receptor): chromatin immunoprecipitation assay, inferred by curator [GTRD, TRRUST]; PMID 27924024, 29087512, 21464950
- INSM1 (INSM transcriptional repressor 1): chromatin immunoprecipitation assay, inferred by curator [ReMap, TRRUST]; PMID 29087512, 29126285, 17300785
- RS1 (retinoschisin 1): inferred by curator [TRRUST]; PMID 18927113, 29087512
- HINFP (histone H4 transcription factor): chromatin immunoprecipitation assay, inferred by curator [ReMap, TRRUST]; PMID 29087512, 17826007, 29126285
- RARA (retinoic acid receptor alpha): chromatin immunoprecipitation assay, inferred by curator [GTRD, ReMap, TRRUST]; PMID 21110951, 29087512, 29126285, 27924024
- HOXA10 (homeobox A10): chromatin immunoprecipitation assay, inferred by curator [ReMap, TRRUST]; PMID 29087512, 16849538, 29126285
- EP300 (EP300 lysine acetyltransferase): chromatin immunoprecipitation assay, inferred by curator [GTRD, ReMap, TRRUST]; PMID 29126285, 29087512, 15154850, 27924024
- PPARA (peroxisome proliferator activated receptor alpha): chromatin immunoprecipitation assay, inferred by curator [GTRD, ReMap, TRRUST]; PMID 29126285, 29087512, 10542237, 27924024
- RAD51 (RAD51 recombinase): chromatin immunoprecipitation assay, inferred by curator [GTRD, ReMap, TRRUST]; PMID 23285190, 29087512, 29126285, 27924024
- ALOX15 (arachidonate 15-lipoxygenase): chromatin immunoprecipitation assay, inferred by curator [GTRD, TRRUST]; PMID 29087512, 27924024, 12517954
- CREB1 (cAMP responsive element binding protein 1): chromatin immunoprecipitation assay, inferred by curator [GTRD, ReMap, TRRUST]; PMID 29126285, 29087512, 19564345, 27924024
- PTGS2 (prostaglandin-endoperoxide synthase 2): chromatin immunoprecipitation assay, inferred by curator [ReMap, TRRUST]; PMID 11278336, 29087512, 29126285
- IRF1 (interferon regulatory factor 1): chromatin immunoprecipitation assay, inferred by curator [GTRD, ReMap, TRRUST]; PMID 18497060, 29087512, 29126285, 27924024
- PSMC5 (proteasome 26S subunit, ATPase 5): chromatin immunoprecipitation assay, inferred by curator [GTRD, ReMap, TRRUST]; PMID 27924024, 29087512, 29126285, 22771340
- CSF2 (colony stimulating factor 2): inferred by curator [TRRUST]; PMID 29087512, 20439113
- TRIM22 (tripartite motif containing 22): chromatin immunoprecipitation assay, inferred by curator [GTRD, TRRUST]; PMID 29087512, 27924024, 23670564
- HOXA9 (homeobox A9): inferred by curator [TRRUST]; PMID 16849538, 29087512
- S100A4 (S100 calcium binding protein A4): inferred by curator [TRRUST]; PMID 17143014, 29087512
- PCK2 (phosphoenolpyruvate carboxykinase 2, mitochondrial): chromatin immunoprecipitation assay, inferred by curator [GTRD, ReMap, TRRUST]; PMID 29126285, 11997389, 10085123, 27924024, 29087512
- IL4 (interleukin 4): inferred by curator [TRRUST]; PMID 29087512, 10946277
- TP53 (tumor protein p53): chromatin immunoprecipitation assay, inferred by curator [GTRD, ReMap, TRRUST]; PMID 29126285, 29087512, 15154850, 27924024
- CCK (cholecystokinin): inferred by curator [TRRUST]; PMID 29087512, 15030385
- BRCA1 (BRCA1 DNA repair associated): chromatin immunoprecipitation assay, inferred by curator [GTRD, ReMap, TRRUST]; PMID 23285190, 29087512, 29126285, 27924024
- EZH2 (enhancer of zeste 2 polycomb repressive complex 2 subunit): chromatin immunoprecipitation assay, inferred by curator [GTRD, ReMap, TRRUST]; PMID 29126285, 29087512, 25088689, 27924024
- CDKN1A (cyclin dependent kinase inhibitor 1A): chromatin immunoprecipitation assay, inferred by curator [GTRD, ReMap, TRRUST]; PMID 29087512, 15286705, 29126285, 27924024

Transcription factor: CREBBP (CREB binding lysine acetyltransferase)
